Organism: Homo sapiens
Source: Human Phenotype Ontology gene annotations

Genes with this phenotype in their diseases (2):
- TAF1 (TATA-box binding protein associated factor 1): X-linked intellectual disability-global development delay-facial dysmorphism-sacral caudal remnant syndrome (ORPHA:480907, very frequent); intellectual developmental disorder, X-linked, syndromic 33 (OMIM:300966, 10/11)
- TBX15 (T-box transcription factor 15): pelviscapular dysplasia (OMIM:260660)

Phenotype: Prominent protruding coccyx
Identifier: HP:0008472
Synonyms: Prominent protruding tailbone
Parent terms: is a Prominent coccyx; is a Protruding coccyx
